DNA endonuclease activity, producing 5'-phosphomonoesters
Candidozyma auris, Gene Ontology annotations

Catalysis of the hydrolysis of ester linkages within deoxyribonucleic acids by creating internal breaks to yield 5'-phosphomonoesters.

Identifier: GO:0016888
Synonyms: endodeoxyribonuclease activity, producing 5' phosphomonoesters; endodeoxyribonuclease activity, producing 5'-phosphomonoesters
Parent terms: is a DNA endonuclease activity; is a hydrolase activity, acting on ester bonds
Child terms with annotated genes: 5'-flap endonuclease activity (1)
Aspect: molecular function
Evidence codes: IEA electronic annotation

Genes annotated directly (2):
- CJI97_002535: enables, IEA
- CJI97_003580: enables, IEA

Further genes annotated to more specific terms (1):
CJI97_002214
